# STAG2 (STAG2 cohesin complex component) (part 2 of 2)

Organism: Homo sapiens
Source: TFLink, small- and large-scale evidence

Targets, continued:
CHPF, RPIA, ATF2, MAP4K4, KCNT1, HAS3, ATP2C1, MARCHF8, ITGA1, IFT140, KRT80, SLC11A2, USP34, EFNA1, RNF7, METAP2, TRPC4, DGKQ, SEC22C, CITED2, SELENOI, LPIN2, REPS1, TEKT4, ABCD3,
UNC5CL, POLD1, ZNRF1, ADPGK, TDRD10, RHBDF1, INPPL1, HERC6, WDFY4, GMEB1, PLD1, TRAM1, BCAR3, BCAS4, ZNF670-ZNF695, ESR2, GNA14, ZNRD2, PRKACA, PCDHB4, TMBIM6, KRTDAP, SLC18B1, C1S, NUDT8,
NR2E3, TAF1C, JAK1, ATL1, ITPRIPL1, CCDC3, EIF1AD, TAP1, CACNG2, POU2F3, SENP6, VSTM2A, ALCAM, ZNF621, FOXO6, DIS3L2, PIEZO1, FAM171A1, CCBE1, SCAMP5, ABCC12, PPP4R1, FOXB2, TBCK, ADAM11,
FAM131A, ADGRG1, RGS4, CXCL3, GIMAP2, GPRC5A, ARFGEF1, CBX3, HOMER2, ACVR1, MFSD2B, ZNF398, MORF4L1, LRRC15, IMMP2L, ARK2N, DNAJC8, PHF19, WDR43, UTP23, PIAS2, TRIM14, H2AX, PDIA6, CBFA2T3,
PITPNM1, SH3BP1, TMC5, DOCK6, FRMD4B, SLC25A36, FNIP2, UBASH3B, ZNF212, PPP1R14B, GPR160, OAT, MPZL2, FAM8A1, TAF12, CHD3, TSHZ1, POGZ, THRA, GRPR, CAB39, LGI4, SLC25A24, DMAP1, SMARCC2,
NEK5, NDUFAF4, PEX11B, EDN1, DAB1, DKKL1, PCDH15, ZC3H15, PITPNA, NRG4, FGFRL1, SMARCD3, FKBP8, APRT, AK5, NSG1, SH3BP5L, PCGF6, ALDH3B1, NFIA, FTO, C5orf47, SNRPE, GABBR1, PCDH8,
SCAF11, USP7, HOXC10, C2CD5, VSTM2L, ETS2, WNT10A, LRATD2, C5, MEGF8, RPL36, DKK1, PTPRS, ANKS6, FKBP10, GPCPD1, RACK1, ULK3, WNT4, FSIP2, SPPL3, ELN, SUMF1, TMSB15A, SDCBP2,
MATCAP2, CT62, HOXA1, GRAMD4, SRRM3, CLIC4, TMCO6, PLAC9, LTAP1, EPHB3, AGR2, TTC19, PIAS4, DHX8, HSD17B1, ABCA2, KIAA1549, ARMCX5, NLGN1, KCTD21, LMNA, POLA1, NLE1, CPSF1, TPST1,
USH1G, SERGEF, STIM2, PLEKHJ1, CXADR, RBM4B, DENND3, ELF2, CFAP157, CCDC9B, PPP1R21, CHLSN, ARMH3, TAF6, OXCT1, HMGA2, CATSPERG, TRGV9, TNFRSF14, SBNO1, AZIN1, REXO1, MRPS2, FUBP1, IGLV4-69,
CACNA1H, CPNE7, MBTPS2, CCDC160, DHX30, MTDH, CHN1, CPD, MIA2, PRKCQ, DVL3, SNX32, PFKP, AP1G2, RELT, TRAV39, PTK6, PTPRK, PSMC2, DNAJB1, TLR6, VWA8, UBE2F, DAGLA, FANCA,
BANF1, MAN2A1, GREB1L, NPDC1, TRAV9-2, PDE4B, PYROXD1, TRAF6, MRO, S100A13, DNAAF1, TP53, SMARCD2, RAD51D, BICRA, COL8A2, GLRX, RNF207, NOSIP, TTLL7, SORL1, RBCK1, AGPAT4, SLC43A2, HYAL2,
PIK3CA, SUGP1, PAK6, SPECC1, FAABTP, ACP3, LRIG1, SYNRG, GNS, WRAP53, VEGFA, SNRPA1, HSD17B14, NAPA, USF3, ZNF608, PER2, PLK2, PCDHB16, ADD3, SDF2L1, PDIA3, SEMA3C, FBXO24, SETBP1,
ITGA10, DPYSL3, FLVCR2, CATIP, DTX4, PIGW, RAPGEF1, CBX4, MGAT5B, UBR3, CNEP1R1, EIF2B4, TMEM267, PARP10, TESMIN, TCF4, CDC14A, PRMT1, UBE2G1, ARHGEF7, CBX2, ALDH1A2, KIAA1671, GNAI1, RERG,
C1QL3, HIF1A, SBK2, CKAP5, LPIN3, RILPL1, PTGR3, TTLL4, AOPEP, SLC35G2, ATF7IP, GANAB, SH3GL1, SRGN, CLMN, ZNF438, VPS36, SEC31A, NAA25, ZNF25, ASGR1, ZNRF2, ZNF786, ZSCAN9, ZFAND5,
VPS51, SLC60A2, OTUD3, GAB1, GSN, FLT3LG, CDK12, SCO2, NBPF3, TSHZ2, SLC46A1, ZKSCAN1, CCL27, ING5, MAP3K6, AP5S1, PRUNE2, PIK3C3, FAM110C, NDFIP1, PTMA, PCM1, SHROOM3, TGFBI, SPIN1,
OSBPL9, LRRC70, DNAJB13, LDLRAD3, CCDC7, SYNPR, TLE4, SLC15A4, GRIA1, DYSF, RPGR, CRYZ, THOC3, DNMBP, CLU, RFXANK, RPH3AL, CPEB2, DHRS9, CD63, TBX1, CUL5, ECHDC2, GRAMD1B, CRTAM,
GYG1, ARHGEF17, TRABD2A, DIRAS3, TAB1, EFNA4, CENPU, POLR2C, DDX10, TRIM65, CDH5, CALM1, RBM47, NECTIN1, RPL35A, CEP85L, USP22, ANXA2R, CKLF-CMTM1, CS, PXYLP1, FCGRT, CACNA1D, TTL, PDE5A,
SRXN1, MYL6, TMTC1, CRYGS, DDX18, MLXIP, ZNF425, C2, FOXA1, TMEM232, TTC13, SKIDA1, KIRREL1, BCL9, RPL7A, ADRA2A, ANKRD62, CCDC196, GRIN2C, PRSS27, BRPF3, KCNJ2, RNF141, CRTAP, NIBAN3,
SOSTDC1, LAMC1, MARK4, SYN3, NUB1, ALDH7A1, FOXL1, SLC6A15, BAP18, PRDM8, STK4, ANAPC7, MAP4K3, SAT1, CDC25C, CDK2AP1, SYTL4, CASP10, ZNF582, TACC2, PCDH1, FCHO1, PITHD1, SMYD2, LSR,
CCNH, SETD4, ACKR3, BICRAL, FTL, REV1, CSNK1G2, CAGE1, ZNF568, FRMD3, OLFML3, PCDHGA2, INTS14, DHCR7, SOX5, UBA5, FOXA3, MC5R, TXNDC12, SYT7, SSH3, SPSB1, DST, FKBP7, LRRFIP1,
FARP1, MRPL14, NUDT17, KLHL25, PRRC2B, PSMB4, ZNF596, RNF170, SHB, FBXL20, NFIC, PLEKHF1, CRACD, PKIG, RBX1, TK2, AARD, TRAV13-2, UBE3B, OSGIN1, FXYD3, INSYN2B, TMEM184A, REG4, G6PD,
TMEM170A, RPL27, RPP40, IREB2, TNRC18, RCOR3, ITPR2, DAPK1, ENTPD6, ZGRF1, APOBEC3C, TFAM, ZSCAN31, PHLPP1, ST7, PDGFC, PIERCE1, ITPRID2, CAPN1, SUPT4H1, IGBP1, GPRC5B, STRA6, HTRA3, PDGFRB,
SREK1, BACE1, HHIP, YIPF1, MTERF1, F2R, ABCA1, PNPO, CENPB, DENND4B, TMOD2, TIMCC, ARIH2, CCDC6, PTHLH, UTP25, PDE9A, TIGD6, KMT5A, PARP3, TRAV13-1, RHEB, NOS3, MBD5, UGGT1,
BEND3, EXD1, SLC25A12, TTBK2, ACTL6B, MRPL39, INTS7, MAP3K12, HCRTR1, RBBP7, UBTF, OXTR, ZNF865, MGRN1, ZNF593, METAP1D, NOP10, VASP, CCDC124, CCDC9, PPA2, CMIP, POLI, WDR38, RNMT,
FITM2, CARINH, COL17A1, ALDOA, TRPM8, ATMIN, METAP1, CENPM, POLQ, RNF135, COX14, GLI2, BSCL2, DHX16, TNFRSF19, FCHSD2, GDPD2, PCDHB6, SETD2, ADRA1A, TMEM179B, PIK3C2B, GPX8, HS3ST1, ANKRD31,
TIGD1, POMT2, RPP30, TRAV40, RAB40C, SHKBP1, FAM182B, CD72, TMEM221, ZNF490, INSL6, SYMPK, PRKAR1A, NEK7, KIAA0513, EP300, POU2F1, CCDC28B, MGST3, CNNM2, TAB2, SATB1, TRBV13, KIFBP, SPAG1,
FNBP1, APOBEC3D, PLCZ1, TNFRSF11B, SEC31B, GDF9, LRRTM3, PLCG1, PXMP2, RTN4RL1, FIBIN, SCN1A, ANGPT1, SCAP, DUSP5, RTP1, HOXA5, U2AF2, KDELR1, STEAP1B, EP400, IDE, KBTBD2, TAPT1, CYP2E1,
TNIK, PRDM10, TPM1, XTBD1, PELI2, CDK5RAP3, SCGB2A2, CRLF3, IL1RAPL2, PSEN2, RAI1, APAF1, ZNF251, NAT1, DENND5A, CYP27B1, DERL1, ZNF536, TRPV2, TBX6, LRP4, CHRNA7, RBM15, VAMP8, CALHM5,
FZD5, WDR1, ATXN3, PALS1, KCNF1, IQGAP1, LRP10, KIFC1, PGBD2, NRN1L, EIF2D, MRRF, CNTN2, DRC4, FAM107B, NSUN6, PLXDC1, PRSS41, GNAT1, SVIP, CHD1L, WDR82, FBXO5, NFKBIL1, PRDX5,
LTBP2, CEP250, FYN, SPATS2L, HSPA2, POU2AF1, FOXE1, C8G, BRINP2, RP9, PLAT, ARL14EPL, PLCD4, LRRC1, CSPP1, MAP3K11, TXNRD1, BMP2, GALK1, SMARCB1, ELMO2, VPS33A, ST6GALNAC6, MTUS1, CDH23,
COPZ2, FLNB, STUM, TRAV26-1, RBM15B, RABAC1, PCSK7, POMK, SLC16A3, ZNF385A, POP7, SNX9, FAM168A, ZNF611, SIL1, ZNF639, ECT2, SPIRE2, ITPK1, DGAT1, RNF126, HMG20A, AHCYL1, PARN, OTOP2,
CHFR, PRRG2, TSC22D1, SEZ6L, KLRG2, WNT2B, TGFBR3, ZNF783, PRSS12, CA13, BECN1, RERGL, COMMD6, CFLAR, SCARB2, LIX1, YWHAG, EPHB1, HID1, LMO2, ZMYND10, EMSY, MCM10, GHR, RUNX2,
LRTOMT, B9D1, ATG2A, CLDN5, FGF7, PPIL4, EPB41L3, ASAP1, GSS, PLEKHH1, GSE1, CCDC149, WDR37, GRK5, UBE3C, SLC38A10, SORCS2, MYRIP, STX8, PIP5K1C, NCALD, SCNN1G, GRIK4, ABCC3, SARS2,
SMPD4, IGHV7-81, TMEM42, TNNT1, TCF7, SMAD1, MYCL, SNAP91, UTP6, SAMD13, DNER, DLG1, SYS1, DGLUCY, DEXI, SCN8A, PLEC, UGCG, PHC2, MAPKAPK3, SLC5A3, IFFO2, DYRK4, CPT1C, ZNF581,
PCDHGB5, MKRN2OS, ATP6V0A1, CNOT12, OGA, PSTK, ATXN7L3, RINL, TYW2, PNCK, SAV1, TMSB10, CEP104, SLC9D1, PKD2, KCNJ11, NASP, ANKRD17, TOLLIP, RPS6KA6, ANGEL2, NDUFA7, PDK2, LRP2, TMED1,
TBX3, F12, APBA1, CORO1A, SEC14L2, SPNS1, SUOX, FAM220A, HMGN1, FAXC, CAPN14, YPEL5, NR1H3, C12orf42, ABHD18, TMEM74B, BLOC1S5-TXNDC5, VGLL4, EIF1B, ARHGEF2, IRF9, CD8A, FCHO2, ECSCR, GDPGP1,
LRAT, ALG1, AP3B2, BICDL1, PRKAB1, E2F2, NME3, INHBA, RMND5A, MAP3K1, GFAP, EID2B, NAA60, BCKDK, AMMECR1L, MED13L, ROM1, NOL9, FAM53B, TRAF3IP2, CALD1, TMEM94, H6PD, LRBA, LPCAT3,
COA1, DLL3, CSTA, POFUT3, SLC25A10, ZNF521, PTPN9, POLD4, GBX2, ZNF554, TENT5B, DOCK8, CTPS2, PNRC1, ZNF808, ERGIC1, COBLL1, MND1, TTC22, KIF20B, ITGA4, KCNJ6, PODNL1, RCAN1, IL1RAPL1,
ZNF277, WDR19, MAP4K5, MICAL3, SCGB2A1, ZBTB7C, CDC6, PLCD3, OPTN, STAM2, ARID3A, ANPEP, MEMO1, DNAH7, TMEM91, OS9, IKBKE, SSUH2, GFRA2, IFT74, AMPD2, CLEC12B, SPRR1B, DZANK1, TRIM44,
FTCDNL1, LIMD2, CFAP65, LDB2, PTGES3L, KLHL13, GSAP, GTF2A2, GPER1, ANP32E, IGHV1-3, AHCYL2, ERP29, RAB3IP, FOXP1, PPP1R7, DHRS7, PRR14L, TPM4, PSMD2, DECR1, GPR63, INTS15, TNIP2, CCDC175,
PPARD, TMOD1, UCN2, BRI3, PTPRG, TUBA4A, SULT6B1, SUDS3, MRPL58, LIMS2, EMC9, PHF8, COPS7A, LMTK2, SLC36A3, CSNK1A1, COX6A1, FBXL2, HIVEP3, EXOSC7, BASP1, RDX, MBOAT7, OBSCN-AS1, GNAI3,
ASAP2, CCDC13, RPS6KL1, SEPTIN1, RHOF, U2SURP, MISP3, CSRP1, TBC1D2B, UHRF2, TLX2, OGFRL1, TRPM4, RASGRF2, CFAP54, RAP1A, PACSIN3, RARS1, ATP2A2, SLC30A5, B4GALNT3, SNX17, MMP10, CXCL5, PKP4,
MKLN1, C17orf113, TRIB2, PCDHB2, RPS26, CACYBP, FBXL13, IL17D, SPINT2, PCDHGB3, FUCA2, TPH2, TCF7L1, CILK1, FAAP20, PDZD7, KIAA1191, ATP1B3, JAG2, ZNF280D, SH3GL3, BAZ1B, METTL9, SERPINB13, GCDH,
NOTCH1, RAD9A, OPN3, GLOD5, MICOS13, BAG3, SLC12A9, TMEM61, ETV3, ZBTB7A, TARBP1, TM6SF1, PPT2, SHOC1, IER5, CRABP2, DNAH10, NUSAP1, AP5B1, LIMCH1, KCNJ5-AS1, RNF227, SLC46A3, NYNRIN, CLN3,
DYNLL1, STX5, SSX2IP, AAMDC, TRAV8-3, DENND10, ACIN1, KLHL22, GIMAP1-GIMAP5, NICN1, FAAP24, PLSCR4, SLC14A2, YBX3, ECI1, FOSL2, PLEKHA6, NFKBIZ, INSIG1, VCF2, IL12B, TOR2A, ETV5, HK1, CEP120,
HAPLN1, SEPTIN4, CIDEB, TIMM22, MICALL1, RIC8A, IL6, GNA12, DLX4, PSME3, PRICKLE4, PTPRF, BIN1, HAGH, ELOA2, FNTB, ZNF219, AFAP1, PSG4, INPP5J, NHLRC1, FHAD1, EML3, MLLT1, PCCB,
ETFDH, IL34, KLK8, MTA1, CACNA1A, TEAD3, NT5DC2, ELAC2, LEMD1, ARPC5L, TATDN1, GBA1, WDR41, ATP2A3, P2RY2, OAF, FADS2, ISLR2, ATP8B2, XXYLT1, MAML3, SPTBN4, BTBD18, SLC4A8, CNTN3,
SEL1L3, TMEM82, HES1, DUSP13B, TRAV25, CEBPB, MUC1, ATP2B4, TBC1D4, CDKN1C, MAL2, DCLRE1B, RPA3, GBE1, DBN1, TAMALIN, STAG2, RHOB, ACVR2A, UGT2B7, CEP170, ASNSD1, MATR3, BBS12, DDB2,
KIF21B, FBXL5, AARS1, TSR2, GRK2, API5, ACTN2, PROSER2, ABCA3, KMT2D, CENPV, ERCC4, TEX53, BDNF, TBL1X, FGFR1, PKN1, HECTD2, TSEN54, ENO1, RAMP1, FAM47E, TRAV8-6, SMIM13, UNC13B,
ADISSP, MCOLN1, TRIO, SLC35A3, TANK, AK9, ARHGAP25, C1QTNF6, P3H4, ANXA5, GRK6, KLF13, RASGRP2, SEC24B, INPP5A, PPARG, STEAP1, SRSF5, PCNX1, CNIH2, ZC3H12C, HTR6, PFKFB3, TRAP1, FTH1,
HOMEZ, ZFPM2, ARL2, MAML2, IGHMBP2, SPATS2, GPM6A, SFMBT2, IDH3A, DLGAP4, VAT1, ODAPH, ZNF775, FBXL19, ITGB5, ARPP19, SPAG9, ZEB2, CPQ, C11orf68, PIAS3, OSMR, ZNF610, SRCIN1, LSM14A,
ZNF548, SOX6, POFUT1, LMO1, SLC9A1, DDX42, SBF1, OTUB1, CD2BP2, BNIP3L, KDM3B, TMEM65, MED24, TRAV8-7, THOC5, PDS5A, CLUH, TUBGCP6, ASF1A, DNM1, FAR1, DLC1, RUNX1, KAT2B, TMCC3,
PIK3R5, CST9, GATA3, LAMA4, TRAV30, TMEM134, GLRX3, TRAIP, B3GLCT, RASD1, CSNK1G3, CASP3, SLC7A6, LPCAT4, TANGO6, RAI14, NRP1, VKORC1, PSD3, SCAF8, ALDH3B2, RASGEF1C, MYO1A, HNRNPU, PTGFR,
TLR3, PREX1, HCFC1, STK11, TKT, RHOT2, AUNIP, C9, DIP2B, JUN, TTPA, PSG8, MERTK, RNF152, CARF, HOOK2, FBXW5, PPP1R3B, FAM110A, CCDC85A, BUB1B, GCNT1, TMEM167B, SAPCD1, CTNND1,
METTL26, CTBP2, TYW1, RFK, NRXN3, ABLIM3, YWHAH, RAB31, TENM4, SLC29A3, PRDM9, POU6F2, RRP8, EFNA3, CYP1A1, MROH6, LCLAT1, CPA3, ZNF670, IL4I1, CLSTN3, ABCA4, TRIAP1, TWSG1, GAREM2,
PCDHGA10, KLC4, TPGS1, RBBP5, ZNF763, PPFIA3, EIF3F, WNT5A, MC3R, DBNDD1, DISC1, CDH26, SPIDR, CDC42BPG, ZNF268, ZNF613, FRS3, PHLDA1, RSBN1L, UBE2I, SNAPC5, TMEM106C, ADRA1B, WDR81, ZNF547,
FGF18, XKR9, TGFB1I1, CCDC81, NKAIN1, KPNA6, PTPRR, FRMD6, FMO5, SLC9A9, ATP11C, ANKRD18B, FMO4, SLC47A2, LATS2, C1orf56, AQP7, EDEM1, BCL3, RASSF4, LOC400499, CRLF1, SH3TC1, PXDNL, LGR6,
YOD1, GPR146, SEPTIN5, METTL17, DAPP1, NMT1, BMF, NSFL1C, FKBP1A, ZNF250, MVP, GMNC, NDUFAF3, CAPS2, CALR, AMPD3, CTDSPL, TNFRSF12A, IER2, TMC7, SOCS2, TRAPPC5, EIF3H, KANTR, USP49,
AMBRA1, DVL1, ASTL, C20orf203, FILIP1L, USP13, CAMTA2, RAC3, NATD1, NOL4L, LPGAT1, ARHGAP12, NECAB2, FBXO44, ZNF19, DPY19L1, PYGB, PDSS2, CRBN, SNX19, CADPS2, DAP3, TMEM50B, CIAO3, SH3RF1,
CD164, PBX1, UBA2, NR1D2, C1GALT1, FAM50B, DENND1B, SIPA1, CBX7, PLCB3, S100A14, VWA7, TLR10, FAM229B, ZFAND1, NRG1, COMT, SCGB1C2, UQCRC1, SZRD1, HNRNPD, PDLIM5, NME2, CCDC63, SERPINB8,
IGFBP6, ATG4B, H2AC21, PSTPIP1, SLC5A2, HINT3, TECPR2, TMT1A, PRRT1, TLE1, IL20, TBC1D22A, ATM, MOB3A, VAMP4, DALRD3, SPHK1, OSBP2, CRIP1, MAFB, MGAM, ENDOG, FGD4, ULBP3, PRKAB2,
SRI, TFE3, MIR1915HG, FAF2, ZNF341, ZDHHC8, MAP1S, HEBP2, BRWD3, TRDMT1, FAM81A, ELAPOR2, CCDC30, QRFP, NPC1, LCOR, IL17RD, NT5C, DBP, IZUMO4, GULP1, SUGCT, SEC16B, MED13, ANKRD53,
SCP2, BPHL, NAE1, MKNK2, CDPF1, ITGA8, SPEF1, SFR1, MACF1, SNX18, FOXN3, HADHA, IRF2BP2, RAB26, FGFR2, NDUFB9, PHB1, VSIR, TEAD1, MAGI1, VSIG1, DRC9, OR2B11, FUNDC1, TIPE2,
TJP2, NIBAN2, SOBP, EML5, PLA2G4D, H2BC26, B3GALNT2, UBE2H, TXNDC17, NNMT, TMBIM4, MYRF, MMRN1, TPRA1, COG1, ITGA5, ADRA1D, HGFAC, JAG1, INPP4B, ZNF3, CELF5, HDAC7, PRKD2, GH1,
MFSD8, EIF2AK4, CCDC24, COX7A2L, SLC20A2, RPS15, GINM1, TOMM40L, GPR157, BAZ2A, ROR1, TIE1, TLL2, METTL5, RNF214, NR2E1, VSIG10L, G2E3, PSMB3, SET, BCAM, CGN, TRAV8-1, L3MBTL1, KLHDC8B,
TNRC6C, MEX3B, BLOC1S5, NTAQ1, IDUA, FAM13A, CNOT10, DIAPH1, PDGFA, CSHL1, INTS1, OMA1, EGFR, RORA, CCDC144A, C3orf36, ADSS1, ATOSB, BCL2L1, ENAH, ARPC3, COL4A2, SLC4A11, RPN1, GATA6,
FSTL3, PSCA, SLC35F3, KLF5, HAPLN3, AMPH, CREB1, PRKCSH, RUNX1T1, RAB11FIP5, KAT5, SKIL, NMUR1, PTPA, LIMD1, PLCG2, DNAJC16, AUTS2, CTNNBIP1, AHSA1, KCTD1, DEFB1, GEMIN4, PLA2G6, PLEKHG2,
RASGRF1, KRTAP4-8, ZNF713, KLF7, SEMA3B, UNC13A, SGK1, DGKG, MEF2C, TSPAN3, MMRN2, KIAA0930, PPP6R2, ADCK5, LEFTY1, ERF, UBE2L5, CYC1, RASSF6, PSKH2, RERE, TCEA2, LRRC49, PITX1, GTF2IRD2B,
TOMM22, APMAP, MYOF, NDUFAF6, HOXB5, TRPC4AP, SLC39A13, TMBIM1, MRPL2, CITED4, EXOG, ARHGEF3, C1QBP, PCDHGA12, GLTP, SLC2A4, SLC35F5, C5AR1, PDIK1L, CEP128, ISG20L2, RPS14, TBKBP1, ZBTB11, GOLGA1,
SMAD5, MORC2, GSDMC, KIFC3, SERPINA7, PARL, P2RY8, CHP1, EHD1, MTMR4, TLN2, SLC35B1, MMS19, NFE2L2, NCAPH, GGA1, CCDC194, TMSB15B, CLEC2D, VASN, IFI6, NFYC, UBE2F-SCLY, CAPN12, CPLANE2,
CTDSP2, IGLV6-57, ITPR1, CDHR1, GMFB, GFI1B, ORC2, CALM2, MAP3K7, CARMIL1, AK1, CIB4, CHRNE, PCIF1, ARL8B, GLIPR1L2, ANKH, SCN3A, CPAMD8, TNC, ATF7IP2, HAAO, VSIG10, PLCB1, FCSK,
TTLL1, IFT43, EPB41L4B, CREB3L1, GOLGA6A, REXO2, ELOVL2, TMEM127, VTA1, MARCHF10, RYK, STAG1, DGKD, MRPL21, RNF24, POU3F1, SHQ1, CDH4, SNX31, DGKA, VARS1, MAPK1IP1L, MARVELD1, LPAR1, KRT222,
KIF22, SH3GLB1, MPC2, KIF1B, AGO2, FRYL, HOXA13, GAK, SPEG, COIL, ZNF792, BCAS3, UBAP2L, PCDHB5, RNF220, PASK, ATOSA, KDM7A, MAPK6, ARID1B, HTR1E, TLCD4-RWDD3, ADGRG7, TRIB1, TCTN3,
MCAM, PCTP, LMBR1L, ATG12, VPS18, RBBP8, MAOA, ANKRD13D, GRIFIN, PCDHGA9, NSMAF, DPCD, GPR156, ZBTB45, KIAA1328, TOPBP1, FBXO15, ROBO3, SLC6A9, BRAP, ZNF274, CMTM7, MICB, UBE4B, FSCN1,
PGAP4, RPN2, PSMC3, GCLC, RABGGTB, H1-10, ZBTB35, PRMT5, MREG, PPP2CB, LY6K, RASSF5, C1orf105, ODR4, DNAAF9, PGCKA1, OSR2, KIRREL3, PTGR1, DPP3, MYO5B, GAN, CLDN4, KHK, RUBCNL,
CBX6, ENDOV, NPAT, TJP3, NKD2, PCDHGB1, GOSR1, KYAT1, UNKL, RND1, ACACA, TAP2, STPG1, VAV3, STING1, KCNIP3, OXA1L, CITED1, TMOD3, C19orf12, AKT2, ABCC5, GIMAP1, EXTL3, CLK2,
CLDN10, MEGF10, CROCC, COPZ1, GRN, QPCT, GRAMD1A, KDM3A, PDE4DIP, ABCB8, JMJD1C, CLASP1, GPR162, STK17B, TMEM108, DCBLD2, MDP1, SEPTIN9, CDKN2A, TSLIG1, TNS2, TCAF2C, CCDC148, FANCI, SAMD14,
SLC25A53, YAP1, NCBP2, ELF3, ACADVL, ATOH1, MTCL1, AIPL1, ATN1, PHPT1, MAT2B, TSNAX-DISC1, UTS2B, DOCK4, CCR1, MIMS1, SDSL, CENPE, STX18, GTF3C3, M6PR, STX3, UPRT, GHRHR, JUP,
MTTP, LETMD1, ARAF, MYO18A, BLTP3A, GLI1, BEND6, SLC25A37, FHOD3, GNAI2, GPAT3, LYPLAL1, DTL, PCBP1, MED4, NOL12, TMEM50A, NFKB2, EPB41L5, TNFRSF11A, CLUL1, CD53, COL23A1, NIFK, MAFG,
ELAVL1, TSLIG3C, ITPKB, EPHX1, RALGAPB, DNAH2, CLCN2, CYB561, HAUS7, MRPS17, WWTR1, PPCDC, GDNF, RAB37, TBCC, ROBO1, SLC6A4, CPT1B, NR6A1, CTSB, DGCR8, PTPN21, FKRP, TLCD4, BAALC,
RASGRP3, CSNK1G1, RND3, ING2, COL9A2, CCNDBP1, LITAF, NABP2, RGPD8, PALM2AKAP2, WRAP73, SOX17, LCN15, TMEM234, FZD9, NPM3, NTF3, PTPN1, CKB, H1-4, BATF2, TTC24, UBAP1L, DTNA, TSFM,
ABHD8, EEA1, VPS35, SMIM5, PCNX3, XRCC4, TGFA, PRKAA1, GAD1, RPS6KA1, G3BP1, MRPL44, ALOXE3, NDRG1, CHD8, CEP135, TADA2B, TMEM60, ZNF282, B4GALT4, KRT8, COPS8, MYC, ADAM15, SYNCRIP,
UNC119, TBC1D10A, PLCL2, RYR2, GIPC1, BICD2, LRRC36, ARL2-SNX15, SUCO, NOXA1, E2F3, EVL, OTUB2, RAPGEF3, BMP1, DIPK2B, ALX1, XKR6, PSMC4, NRXN1, OSBPL3, ATP6V1B2, PELO, PMFBP1, PRDM16,
LRRC8C, PCDHA4, MISO1, SMYD4, ZNF532, BACH1, ZNF692, EDC4, CEP70, JUNB, ZMIZ2, PPP1R13L, TTC7B, PHLDB1, SRF, IL6ST, RFPL2, IKBKB, DMKN, TMEM187, CDKN2C, ERLIN2, TBC1D8, TRADD, RGS20,
CLDN12, CLIP2, RPS5, KCTD6, ZC3H7B, HSBP1L1, CXCL12, PHOSPHO1, ZNF436, LSM4, ARID1A, MCTP1, MRPS34, ZNF140, TEAD2, DIAPH2, STK24, AHCY, ABCG1, PPP2R2A, PFKL, SERPINE2, CIMIP5, ATP6V0D1, BCR,
CCDC88B, HIC1, NBPF15, CXCL2, MRPS11, SSBP2, SDK1, KDM6A, PEX10, ZNF524, CREM, PAFAH2, MAMLD1, CNN3, PCED1B, TAFA5, KMT2C, ZNF217, SLC12A2, ALG13, ESPL1, QTMAN, TNFAIP3, TCF7L2, ZNF281,
PCLO, IFT38, FLAD1, ZBTB39, SEC14L1, DIXDC1, RAB32, ANKRD13B, TPST2, CCDC71L, BTF3L4, IGDCC4, STAU2, CDC42SE1, GABRE, KDM6B, PPP2R5B, ERCC1, MAPKBP1, MAST2, CABP1, PACSIN1, ZNF580, MAP3K5, UBA1,
FBXO11, ARHGAP17, ZBTB41, DNAJC14, PMEPA1, STX10, GSDMD, SPATA12, PLBD2, MMP11, NCBP2L, P4HA3, SLC39A14, AKR1B1, NFIL3, COQ8B, PTPRE, GIT1, TRIM33, ZFAND3, KIAA0319, ADGRB3, TRBV5-1, TRIB3, EGLN2,
CA1, PSD2, TNFRSF8, EPHA1, PMVK, ICA1L, COL4A1, CHTF18, KCTD15, CECR2, UXS1, STRN4, SLC9A5, PUS7L, IGLV1-36, SF3A2, PWWP3A, NEU1, TMEM18, BUD31, NADSYN1, PCDHGB6, CLIP1, STKLD1, UCK2,
TTPAL, EFCAB14, PRR14, KEAP1, SH3BP5, USP2, GALNS, NSMCE1, TMC8, ANAPC2, PARP11, NBPF1, LARS1, ZNF616, CD55, KDM4C, DPF3, NSMCE4A, RPS6KA3, TMEM63A, LMO7DN
